Organism: Homo sapiens
Source: ChEA3 tissue library, urinary
Content: genes co-expressed with the factor in samples of this tissue

Co-expressed genes (300):
SCIMP LILRA5 FAM74A4 LILRA2 TPH1 AC025335.1 RSPH10B SVOP ATP6AP1L ZNF345 P2RX7 LRRD1 HMGN2P46 FRRS1L ACSL6 DCDC1 CD33 C2orf92 NKAP ZNF490 RSU1P2 SLC26A8 EFCAB11 TPTE2P2 TMEM191C
ZNF765 ZNF273 ZNF19 SMIM31 CHST6 RP11-58E21.1 XKR4 ADRA1A DNAAF1 CA5B PKD2L2 RP11-52B19.10 AC156455.2 RP11-586D19.1 TMEM266 KRT42P GPR37L1 SLC25A45 RP11-680E19.1 DNAL1 PIGL ZNF396 SPN SEPTIN7P2 HSD17B13
IFT38 RP11-849H4.2 ZNF674 RP11-466F5.6 FER1L5 OPRD1 ZNF891 TCF23 ZNF793 ZNF383 SRARP VENTX OR7D2 RBM22P2 ZNF969P ZC3H10 GPR82 C5AR2 ZNF829 ZNF665 ZNF470 LRRC49 ZNF567 PGA3 SAG
ZNF556 AAMDC SV2C MOCS3 CTD-2521M24.4 ZNF774 ATCAY PRR19 RP11-286N22.8 FAM221A SSTR2 UBE2Q2P1 PRSS40A ZC3H12B NPFFR1 ZNF843 SIGLEC10 MTO1 ZNF605 CTRC SMIM8 SLC19A4P RP11-339B9.1 TNFSF14 TMEM239
CARD14 UNC79 TTC5 BNIP3P28 GOLGA8R AC008132.13 TMEM236 FAM153B PCDHA9 NLRP12 C10orf143 PAAF1 SLC24A4 RASGRP3 ZBTB8B ZNF568 ZNF286B OTOA SEC14L4 RP11-809N15.3 CTB-134H23.3 ZKSCAN3 CIBAR1P2 RP11-111M22.2 SENP8
CCDC157 CFAP97D1 FAM153CP OTUD6A HOATZ CCDC32 TERB1 CD300LG ELOCP33 MEFV RAD9B CASP16P TEX13C AC105339.1 SBF2 AK9 CRX RP1-274L7.4 PRLHR LRRC74BNL NME6 CEP41 DRAXIN BEND2 DDX25
WHAMMP3 MPLKIP DUSP19 OAZ3 SLC1A2 LLNLF-187D8.1 AL354828.1 RP11-307A17.2 NYAP2 DFFB PGA4 CCR4 AP4S1 ZNF347 SYNPO2L AC005154.7 NEK5 CEACAM8 ANKRD30BP2 CTD-2026D20.3 RP11-266L9.1 USP8 FAM186A RP11-270M14.1 NOS2P3
CFAP107 INPP5B CTC-539A10.7 GTF2IP7 SLC25A16 ATP1B4 RP11-566K19.12 SLC13A5 LINC03042 CCDC27 ZNF382 DAND5 CLVS1 RRN3P1 RP1-34L19.1 DET1 RNF115 KIR3DX1 A1BG GALNT16 CHFR PXMP4 CH17-472G23.2 LRTOMT IZUMO2
ADAMTS7P4 LRRC57 STRC HAMP XPNPEP3 ZC3H12D RPS6KA5 CACNG8 CCDC73 GNRHR2 SLC25A51 SUGT1 PDE11A P2RX5-TAX1BP3 ABHD1 MS4A10 RPL29P25 CROCCP3 RPL23AP87 CA6 MAP1LC3C C1orf167 NANOGP1 RPLP0P2 ADGRD2
CEACAM22P GOSR1 CCDC81 RP11-364B6.2 CATIP BLOC1S6 XAGE5 AC093642.5 IL12RB1 PTGES3L RP11-15G8.1 WDR31 MORN3 HERC2P4 CDHR4 SLC68A1 DNM1P51 KCNA7 OR51E2 FAAP24 ZNF570 IHO1 CHRNB4 LGI1 LY9
TMEM231 RBM48 XKR5 RSPH10B2 GUSBP2 RAD51D HAUS2 RP11-331G2.6 TTC16 KCNB1 MRPS17P1 SPECC1L-ADORA2A CSF2RA SLC50A1 ZNF169 USHBP1 KCNMB1 LRRC74B CIMIP5 UBOX5 PIGBOS1 RP11-77H9.1 FBXO48 SCAI MTND2P12
SPP2 ZNF555 ZNF549 ZNF268 SIGLEC11 ISLR2 RP3-499B10.3 DNAAF6 CNR2 TANGO2 RP11-570L14.1 LDHBP1 SPMIP5 KIF6 MOGAT3 RP11-624J6.2 C2orf81 MED6 CDC20B FAM227A CHST12 DHODH DNAJC5B LCTL TSLIG3C

Transcription factor: ZNF583 (zinc finger protein 583)
